# protein transmembrane transport

Organism: Danio rerio
Source: Gene Ontology annotations
Aspect: biological process
Evidence codes: IEA electronic annotation

The process in which a protein is transported across a membrane.

Genes annotated directly (2):
- sec61g (SEC61 translocon subunit gamma): involved in, IEA
- timm22 (translocase of inner mitochondrial membrane 22 homolog (yeast)): involved in, IEA

Further genes annotated to more specific terms (19):
dnajc15, dnajc19, grpel2, lonp2, pam16, pex12, pex14, pex2, pex5lb, romo1, sec61a1b, srp54, timm17b, timm21, timm23a, timm50, tomm20b, tomm40, tram1

Identifier: GO:0071806
Synonyms: protein membrane transport
Parent terms: is a protein transport; is a transmembrane transport
Child terms with annotated genes: intracellular protein transmembrane transport (20)
